# HEPG2

Organism: Homo sapiens
Source: Enrichr library ARCHS4 Cell-lines
Set type: genes most highly and specifically expressed in a cell line or tissue across uniformly processed public RNA-seq samples
Resource: http://amp.pharm.mssm.edu/archs4

Genes (2395):
ZFAND2B, PPP1R14D, MPPED1, GJC2, CHRND, BTN1A1, AKR1C2, SMO, SCN1A, CHRNA2, SLC25A30, COL16A1, THPO, SLC67A2, ANO3, ATG4B, PGF, TMEM51, EVA1A, SNRPCP13, PGA4, TEKT4, SLC22A1, EFNA2, FKBP1B,
FBXW11P1, EIF1AY, FNIP2, MUC5B, NHERF1, ROBO1, PECR, HSPE1P19, OLFML1, SEC14L5, SULT1A4, NPIPA7, DUX4L32, LIPC, MST1L, ATF7IP2, RPH3AL, PSTPIP1, NPC1, BPIFB6, ACSM2A, SUGCT, PDE4C, TRIM24, IL13RA1,
RAB42, TAAR8, APOA4, GSTT1, SLC5A11, RPL7P28, PCED1A, SLC7A9, VN1R1, F9, ACE2, SLC38A4, ACBD4, SEPTIN14P19, KDM5D, ITIH2, SULT1A3, FABP2, ABCB4, HLA-DRB6, R3HDML, AOC4P, PLSCR5, SORL1, PTTG1P1,
BTG1P1, YRDCP1, CDIPTOSP, AZGP1, NINJ1, CLDN2, SRP54-AS1, DGKG, F5, PMFBP1, TOP3BP1, UROC1, ARHGEF28, KRT23, BNIP3, ARR3, TRAPPC13P1, LRMDA, IGLON5, COPS8P3, TMEM190, VN1R107P, TMPRSS5, SOAT2, NHSL1,
NFYAP1, TRO, CYP2AB1P, ATP1B1, LEAP2, SLC6A4, SLC34A3, HPX, TUBB7P, ASLP1, PRSS51, PLXNC1, SPON2, ZHX2, OR2F1, HAMP, NAGPA, HS3ST3B1, TFB1M, HSPA8P15, SLC1A7, LECT2, RPL12P28, ZAN, TGFA,
KRTAP5-7, ZNF334, HEPACAM, HSD17B2, AFDN, KCNE5, CKM, OR2B4P, FGFR4, SULT1A1, CDO1, ABCB1, PGA5, IGDCC3, CCDC162P, MMP15, SPATS2L, TRIL, ANG, TMED6, PPP2R3C, ANGPTL6, ZNF512B, DBH, VSNL1,
LMO7, CRYBB3, LGR4, SH3TC1, COL27A1, RCOR2, PON1, ACSM3, CFAP144, ANO7, SLC30A10, PPP1R1C, RABGGTA, ANKS4B, ENTPD5, TBCK, OOSP1P2, MTATP6P25, PKDREJ, RBCK1, DNAH17, EPB41L5, ALOX12P2, NCOA4, ATP10A,
WDFY2, CERS4, CARD10, ABCC6P2, F11, TXNDC11, UTRN, SMIM3, UGT2B27P, SOHLH1, GK, NR1I2, MMP23A, CPLX2, EPAS1, PPP1R3E, AQP7, TTYH3, ABCA1, ZIM2, LRRC75B, CACNA2D4, SEMA4F, NR1H4, ABCC11,
IRAK2, RPL7AP64, CD7, CYP3A7-CYP3A51P, WASH4P, NPPB, ARHGEF3, SCNN1A, TNNI2, LURAP1L, MRGPRX3, ODAM, ORM1, GABRE, SLC6A11, FAM171A1, CYP4F27P, SDR39U1, HMGCS1, IP6K3, UNC93A, SH3BP4, COL9A2, ACSL5, CYP3A7,
C8B, ARHGEF40, TAB3, ENTPD6, NOX3, LCAT, IMPG1, IRX3, IFNGR1, KISS1R, SP140, ARSL, SLC6A12, TBC1D3C, IL17B, ADGRG5, DISC1, CHRFAM7A, IL4R, MYORG, CDK3, CNNM1, PLIN4, HOXD1, RNF31,
CES3, ZNF444P1, CAMSAP3, C1GALT1C1L, ENPP7, ADORA2A, JAK3, KHNYN, PPP4R4, ZNF563, NANOGP1, MAB21L4, TEAD3, TTC38, WHR1B, ANKRD1, CA3, SMIM12P1, SLC51B, ITPKA, LCN8, ACAA1, TGFBI, INAVA, DUSP16,
TSEN15P1, ADAMTS7P3, AGFG2, PON3, PRR15, AQP8, NPM2, SDC2, B4GAT1, ETV5, OR1F1, CLDN1, AIFM2, SCML1, XYLB, RPL7AP2, RNF183, SNX20, VPS37D, SMPDL3A, KNG1, SLC29A4, TSPEAR, PTK7, DUXAP8,
AADAC, FLRT3, MTND5P1, GASK1B, VIL1, HECTD1, STK35, GTF2IP7, ENPP2, SLC25A47, SAMD7, STARD10, CYP2D6, MANBA, GLS2, PRCD, CMA1, PNCK, POTEF, ENPP7P13, OSMR, CCDC144NL, UGT2B4, TAFA4, PPARGC1A,
CREB3L3, TIMP3, LDLRAD1, ABCD1, EPHX2, OR6B1, EFNA1, INSIG2, ANKRD20A7P, AOC1, NANOGP6, NDRG1, SLC39A5, USP31, KRTAP3-1, STRN3, TTC23L, FGB, AGBL2, TMEM150B, GMPR2, CPHL1P, ITPR2, OR10Q1, TBC1D10C,
AGGF1P3, SAA4, PROS1, CSF3R, SLC51A, CST9LP2, SLA2, TRL-AAG2-3, OBP2A, JAG1, CEACAM1, PRR36, TM4SF4, ABCC6, GLRA2, MROH8, HLA-J, PCK1, EML6, SHF, CD4, TF, DYDC2, NONOP2, SLC22A23,
MEPE, UNC5CL, CPVL, FAM169BP, SERINC2, AVPR1B, RHOBTB1, PLPP3, BHMT2, AADACP1, ESYT3, SH3D19, MSMO1, GPD1, SMURF2P1, COL2A1, SLC44A3, HMGN2P15, COL4A5, OIT3, LYRM1, CAPRIN2, NOMO2, TMEM86B, EFEMP2,
VAMP5, MBIP, HEPHL1, NAV2, RAP1GAP, FBLN1, VNN1, BSN, PRKAB2, CYP4F3, LAD1, NEURL2, FAM20A, SLC13A5, HAO1, CYP2D8P, IGF2R, CDS2, AS3MT, CCL23, GIP, NINL, N4BP2L1, SNX18P12, PDPK1,
BMP4, SH3BGRL2, FBXO39, IL1R2, NHLRC4, HYAL1, C3, TTC21B, HCG4P3, RNF149, KRR1P1, CA14, MTND2P29, SBK3, ABCB6, CCNYL1, SMIM17, RGN, PSME2, MBL3P, DQX1, STRA8, CPN1, GPER1, P2RY4,
CACNB4, CTSE, TM4SF1, IGF2BP2, ZNRF3, PDIA5, CYP8B1, RASSF4, TUBA4B, BRINP2, SLC13A2, ZNF337, ANKRD20A9P, NMNAT3, RAB2B, ALB, XCL2, RPL23AP8, MYOM1, SPAG4, AKAP14, GALNT13, CEMIP, CYP2C8, KRT37,
NEDD9, OSR1, SHROOM1, SFRP4, PTCHD3P3, ABCA4, GOLGA8B, TLDC2, TDRD15, UCKL1, HSD17B7P2, ADH6, SHC2, GTF2IP23, RTKN, EMILIN1, ARB2BP, NAT8, FXYD2, OR5B12, LEFTY1, NOL4L, ST6GAL1, LY96, LEMD1,
ISM1, TBC1D4, PDE6G, CDK18, TP53INP2, SULF2, TNS1, ITFG1, RHOU, INHCAP, FGF17, MXRA7, UCP1, ASB9, INHBC, HEXIM2, NRL, PNLIPRP2, SCAMP5, RSL24D1P6, NREP, ABAT, FRMD3, CGREF1, DUSP22,
ASRGL1, ESPN, ADH4, PCDHB6, IL7, TSGA10IP, SLC6A2, STK36, CLEC4F, MIMS2, MT-ND4L, ERLEC1, CRYM, ASPHD1, CTSH, PPARA, TRIM10, HSD17B11, SGK2, AKR1C5P, SELENOP, TNFRSF14, P4HB, CLMN, CST5,
MAP7D2, OTX1, SPMIP9, SLC6A14, GFRA4, CTDSPL, APOF, CXCL16, SERPINA4, DPP10, ACIN1, CYP21A1P, TBC1D3K, SERPINA6, STXBP6, SEMA3G, SCGB2B2, ASAH2, GAA, C1S, TMEM37, TGM5, PTP4A1, FGFR3, GFI1,
SLC5A9, NEK6, EDA, EXTL2P1, MGAT5, TPH2, COCH, RHOT1P1, THAP12P3, CEBPA, PPP1R3C, IL22RA1, WDR59, FOXA3, ALDH5A1, GGT7, FTOP1, AOC3, DIP2C-AS1, PJVK, SNRPCP16, BPHL, MIA2, ENO3, MMP11,
VAX2, RPS3AP34, MPZL2, ENO2, IL1R1, SIRPA, RIPPLY1, GLTPD2, CDH2, ZNF133, SH3GL1P2, CYCSP24, RARRES2, FYTTD1P1, KALRN, S100P, SLC29A3, SERPINA3, TRIM71, TNFSF4, ATP6AP1L, PLXNB1, GPRC5C, RIMKLA, GSTA6P,
TMEM170B, HNF1B, SSTR5, MASP1, CTDSP1, CYP4F60P, EBI3, ASPSCR1, SLC16A1P1, HHATL, PHETA1, TATDN2P2, CCDC200, ZAP70, OVGP1, COX4I2, OPN5, QPRT, MT1F, LYZL1, SERPINA1, ASGR1, HRC, UBE2V1P3, CES1P1,
GRB14, AQP7P1, SEC16B, UPP2, GSDMB, MTND5P25, ENPP3, TBL1Y, EEF1E1P1, TNS3, VSIG10L, F2, CHST9, PRODH2, CLUHP3, ABCG8, SMTNL2, REC8, SDK1, SERPINA10, VAV2, SPRY4, ZNF511-PRAP1, SULT1A2, PALMD,
C1GALT1, SLC5A6, SSC4D, CYP4F23P, ERICH4, ACADSB, MED28P3, CKBP1, FAXDC2, ARHGAP18, UGT2B10, AGXT2, ZSCAN4, NPC1L1, CRAT, EIF4A2P1, ATP6V1G1P3, PTTG1IP, HCG9P5, TSPAN33, RALGAPA1, TCEA3, PRKY, CYP24A1, GPHA2,
SERPINF2, PLB1, ANGPTL3, LGALS2, ALKAL2, SLC40A1, INHA, SPIRE2, ACSF2, ABCC2, GPX2, GFRA3, ETNK2, SNX18P5, ADRA2C, ZNF663P, MPRIPP1, APOB, CELF6, MAMSTR, IGHV5-78, RFPL4A, TNFSF14, FAM169A, MYO1A,
NRBP1, FRZB, TMEM123, PRM1, MAML2, RPL12P14, TAMALIN, FN3K, PLA2G1B, SERPINA7, APCDD1, FKBP6, PTPRU, FGG, ENPP7P12, PROZ, LPIN2, TTC6, H1-8, FITM2, BSNDP2, IGHV4-55, SULT1C4, MERTK, GAS2L1P2,
RPL9P2, KCTD14, THAP12P5, CLRN2, CLSTN3, CP, NOMO1, PTP4A2P1, FETUB, AUH, CYP4F11, ZNF343, TAF9P3, NUCLEOLINP1, AGTR1, SLC38A5, LAMB2, BANF2, COLGALT2, TFR2, PRELID3BP11, PNPLA3, ERICH6B, HOGA1, BNIP3P4,
PRXL2A, MACROH2A2, PRLR, KAZN, ALPK2, FCER1G, OLFML3, SHH, DCAF11, CTSB, APOH, LGI4, NPIPB3, SOCS1, CHN2, QDPR, UGT2B24P, KCNJ10, NCAPD2P1, TGOLN2, COX6CP1, GOLGA2P5, PEG3, GDPD5, CLDN12,
SHANK2, PLSCR4, SEZ6L2, TRIM74, COL4A6, SERPINA5, TMPRSS3, CCDC93, DGAT2L6, PROX1, MNMIP1, OR2C3, DUSP6, RAPGEF5, OR2H1, GAL3ST1, CLDN20, EMBP1, TCP11L2, GLIPR1L2, ERVFRD-3, GAS2L1P1, PCSK1N, SCN9A, GAST,
BCL2L2, TRPV1, CST3, NPM1P24, TMBIM1, SNX18P25, CNTNAP3P2, LGALS7, TUBB1, ING5, PPP1R14BP5, DDC, CD19, ESPNL, SNRPGP14, ELOVL2, SRCIN1, TFF3, TAT, ARG1, TMEM278, RPSAP46, KIF12, PRM2, BEAN1,
SNX18P1Y, LRTM2, ITGAL, SLC35D2, OR52N4, NPIPB5, SLC17A9, SLC38A3, RLBP1, PRF1, DIDO1, TBX10, SYN3, TSPAN7, SULT1D1P, OR11H13P, SLC2A7, SPATA18, ACSS2, NID1, SLC22A8, CYGB, FOXO1, ADGRG6, SYNE4,
CDHR3, TAS1R1, FES, PCDHGB1, SLC22A10, RPS3AP54, HAVCR1, CA9, CRYL1, KLC4, DNAJC22, TIMM8AP1, TBC1D20, FGA, PEG10, GULOP, ARSLP1, MTND5P19, A1BG, FILIP1L, VEGFA, EPS8L3, EPCAM, MTCO1P31, MST1,
MPZ, FOXJ1, RPL7P31, MTND6P21, SOX5, MTND4P23, BMS1P11, TEKT4P2, ANO9, FOXA1, ZCCHC2, SLC43A1, SLC67A1, WNK2, UGT3A1, IL32, GLT1D1, ARSDP1, BANF1P2, SPHK1, ADGRF3, ST3GAL6, HMGB3P31, ENPP7P2, NEPNP,
ITIH3, PKD1P5, RPS4Y1, NEU1, BRMS1L, SLC17A1, BCAM, AGT, RAB43P1, RSPH14, TEX14BP, POR, ALAD, MAN2A1, SEMA7A, NPAS2, CCDC183, FUT6, EPB41L1, TMEM45B, DSP, SMAD9, APOC1P1, HSD17B7P1, STOX1,
TECTB, VCAN, ZNF514, HAPLN4, TCP10L, PPP1R9A, MTCO1P28, GPX3, DGAT2L7P, ASGR2, MUSTN1, CCR7, IGKV1OR-3, CYB5A, SLC2A3, POU2AF3, GABRR3, BCL6, NHLRC3, CHRDL2, FAM117B, BPIFB1, OSCAR, WFIKKN2, MAN1A1,
SOBP, MIR1199, IDSP1, ZNF29P, OR7E104P, PLOD1, ISM2, CPB2, MTA3, ARHGEF10L, MTND2P40, ZP3RP, C6, FCGRT, HMGA2, SLCO4C1, SLC44A4, NEU4, HABP2, TUBG2, TNRC18P1, ERRFI1, ANGPTL1, CD248, CFAP74,
TAS2R10, AHSA2P, TNR, DOK4, BHMT, SLC17A3, ATP7B, MLLT6, UBE2CP1, CKMT2, AZGP1P2, PEBP1, PCDHB8, ERP27, CAVIN2, FCGBP, TMEM178A, GNG7, MRGPRX4, POTEC, HGFAC, NAP1L4P1, TM4SF5, C8A, CYP11A1,
RGL3, SNX25P1, DMGDH, MTND5P27, PLIN1, CD3D, IQSEC3P1, PCP4L1, PRAP1, MAGED4, OSGIN1, KLHL2P1, CYCSP34, LDC1P, SERPINF1, AASS, RBM6, NLGN4Y, CLDN19, PVALEF, PROC, C1GALT1P2, CHMP4A, SLC22A3, KRABD5P1,
ASMT, MAGED1, AP1G2, ZG16B, KIF5A, IL6R, IL34, IL17RE, C20orf96, COL18A1, SULT1C2, MTND1P8, CYP3A43, LRRC20, GPR119, FABP1, DYNLL1P4, TTBK1, TMT1A, ACTA2, AMBP, RPL7AP15, PHYHD1, TNFRSF10C, LYZ,
PCK2, FZD4, LIN7A, BICD1P1, CSN2, SLC35F5, TRAPPC6B, GYG2, GNAT1, SYT8, AKR1D1, SLC22A7, MICU3, CCDC170, RAPSN, ZNF385B, DDO, CES1, CRYGGP, HCG4B, FAM151A, CCT7P2, PKLR, GCNT2, SPATA21,
SORT1, TEKT3, CYP19A1, SRC, CHRNA7, ADH1A, ZNF648, LACTBL1, LYVE1, MEP1B, GIPC2, CHPF, ANKRD55, TRPM5, ANGPTL8, XCL1, EEPD1, AFMID, CDKL4, CTLA4, GPX7, CRB3, CCDC146, GFRAL, PIP5K1B,
KLHDC7A, GGT1, DKK4, RPL36AP43, CDHR5, PNN, TINAGL1, IZUMO1R, LAPTM4A, HSD17B1P1, HLF, SLC2A10, LYNX1, GSTA2, FOXQ1, NAALAD2, LGALS3BP, ACACB, PCGF2, ADHFE1, ZNF517, TPPP2, SLC39A14, CFHR2, PRKAA2,
LCN15, RHOB, NXNL1, SEMA4G, TNNI1, CCDC152, BMF, AWAT1, HAL, CRYZ, ITPRIPL1, FIGN, CIAO2AP2, NGFR, CLDN6, KIRREL2, TUBBP5, PLA2G2A, CDH15, TBX15, PLOD2, OR2J3, TUBB2B, AGMAT, SLC4A11,
ARSB, ZNF840P, CELP, IGFBP1, GTF2IP1, CDCA4P1, GC, SUSD2, MAT1A, RNASE13, SNX18P3, NDRG2, CAMK2N1, IGBP1P1, PCSK9, GSTA7P, LOX, CRLF1, RELN, CCDC17, SLC23A1, SLC16A3, SPMIP6, SARDH, CD74,
SORBS1, RBM24, CYP4F10P, DAB2IP, SLC7A2, SCFD1, LSP1, SERPINA2, MMD, CNN2P6, FRG2KP, GPT2, CHAD, RCC2P7, AQP11, CD36, PAQR8, SPTBN1, OAF, RPS3AP24, RBPMS, PCDHA7, VN1R48P, KRTAP21-1, ZKSCAN7,
GDF7, CYP3A4, ADGRG3, TM6SF2, APOL1, SRY, AFP, MED28P7, CDHR2, MSMB, CYCSP38, BOK, SLC38A2, GAS2, TNFAIP3, ZCCHC3, C1RL, MYH3, ALMS1P1, AXIN2, LIM2, APOE, PLA2G2E, CD207, CPD,
MAL2, UGDH, MYBPC1, HSPE1P18, L3MBTL4, EHBP1, C2, EMX1, TMPRSS11CP, GSTA1, DLEU7, ZNF69, DZIP1, RPL7AP34, MTCYBP21, SNAP23P1, BTBD16, GPAM, UXS1, SERPINI1, IGHV4-59, SPATA45, SLC22A9, ACAT2, SCTR,
FAM184A, RCC2P6, TMEM139, ALLC, MICF, DPP4, TSPO2, UGT1A3, TMSB4Y, PDZK1, LPIN3, SLC2A14, OR7E47P, GPR35, VPS54, ERN2, HOXA3, CYP4F44P, CLDND2, RNF186, FBLN7, TIPE1, TGFBR3, BEND7, SCD,
CICP3, F7, HS3ST5, ENTPD2, RNF224, AJUBA, CYB5R3, CCND2P1, CLU, PCGF5, TNNC1, PABPN1, FAM181A, MYRF, GDPD3, KRT38, TCP10L2, SAT1, AGMO, KIF28P, SCARB1, TMEM74B, SP5, ANKRD20A5P, APOA2,
SNTB1, VTN, ARHGEF16, IFFO1, SSTR3, GAPDHP48, ACOX2, FRAS1, GRIK4, PTMAP1, POLR2KP1, TRIM50, LYZL2, PTPRN2, ADSS1, EHHADH, VMO1, FNDC4, TRAK1, LDLRAD4, SNRPGP4, LCK, PLPP7, KRTAP5-10, TJP2,
TNS2, CARHSP1, GAL3ST2, TMEM150A, PRADC1P1, TTLL4, TCP10L3, MTND1P14, ERAS, HLA-U, GRB7, TAFA5, FCHSD2, ZNF33BP1, ISX, SERPINA9, F10, ANKRD65, ANK2, SLC6A8, POM121L9P, SMLR1, AOX1, RAB11FIP4, KRT39,
NOXRED1, CDY4P, KARS1P2, GLUD1P6, ARID3A, EML4, SLC47A1P1, RGL1, CXADR, CARMIL3, KHK, RPN2, TMEM97P1, CRYGC, HABP4, RBM39, HAO2, TMEM191B, HPR, STK39, AK4P1, DRICH1, CBLC, FAM3B, CICP22,
ACOT1, RAB17, SNX18P26, PRKCZ, UBD, LARGE1, ZFY, PHF10, PIGU, TNFRSF19, USP9Y, HGD, SEMA3B, NCSTN, CFI, H6PD, AKAIN1, RAMP2, CNKSR3, FBXW12, CPN2, UBA7, GCA, POU4F1, ANKRD20A11P,
GLDN, ACTL7B, AQP7P2, TMEM89, FAR2P4, PCYT2, ADAM2, MAP3K15, C5, AMDHD1, HOOK1, NPIPA1, PIEZO2, ZNF556, MYOM3, COBLL1, MLXIPL, ALDH4A1, ASXL1, ABCC6P1, ZNF853, CPA1, C1QTNF3-AMACR, PAH, GPR146,
LCE1E, ZNF878, SLC22A11, MGST2, MST1P2, SLC38A8, PTPRA, GMDS, CROCC2, NOD2, HADHAP1, SOX12, GOLGA8IP, TSSK4, BATF2, GPC6, PGLYRP2, ADGRD1, EPB41L4B, SLC9B2, FERMT1, LDHD, VDAC1P13, IGFALS, NCMAP,
TMEM94, GREB1, ASB2, LPAR6, CASP10, APOL2, OR2Q1P, AZGP1P1, SPOCK2, ERLEC1P1, TLX2, NBR1, KRT20, PRR18, SLC17A2, RNASE4, HNRNPH1P1, HSPA12B, VWA1, GOLGA6L3P, APOC4-APOC2, DUSP5P1, GRAP, TAS2R6P, FIGNL2,
NEDD4L, PRIMA1, DOCK4, HNF4G, SERPINA12, CLDN14, CFL2, RXFP4, ASB4, BEX1, BDH1, TDRP, NPIPA5, MYH7, PCDHGB4, NECTIN4, HK2, KRTAP5-6, MEP1A, STAU1, PHYHIPL, SOWAHD, FTLP14, SERPIND1, CLXN,
ORM2, ATP2B2, BAAT, MXRA8, CDKL1, TRAM2, ERBB3, NT5CP1, CCDC69, PTCHD4, TNFRSF21, PLA2G3, SLC2A9, TPP1, LRP5, TNXA, PPP1R2P2, CFAP100, NRSN2, ZNF280A, SLC2A1, AKR1C4, CFB, PTPRM, FITM1,
PHACTR2P1, MMP20, APOM, PDIA3P1, CD40, SOX18, MCF2L, USP9YP13, HSD17B3, MTND5P35, MBL2, TNFRSF10D, KRTDAP, ZMYND15, UGT2A3, PABPC1L, VWCE, NGDN, HNRNPA1P49, KIZ, HDAC6, LITAF, STX16, TTC39B, SC5D,
EIF4HP2, SNRPCP9, RPL23P2, GRK5, KAAG1, H1-9P, SHLD2P3, SPTSSA, DOK6, TMT1B, DNMT3L, CUL7, CIMAP1D, NPIPB8, POLR2D, PLAC8, TRIM47, UGT2B7, AK4, CIMAP1C, TNNC2, CACYBPP3, MAGED4B, RPL21P32, B3GNT8,
TMEM106A, GGTLC5P, GLYCTK, OTC, LRRN4, TOX3, SPRY1, SLAMF9, CRIP1, SLC38A11, AMT, TIMD4, DUSP13B, AQP7P4, IDH1, IFNLR1, GATA4, HMGN2P28, FAM13C, C4B_2, PLG, SLCO6A1, IGHV3-79, CICP24, MVB12B,
SLC17A8, VN1R108P, FZD5, CTAGE3P, THBS2, DGKK, PLAGL2, TRIM42, ZFAND2A, LAMB1, HHIPL2, PIPOX, WASF3, CCL14, DHRS1, NPTXR, RAD51AP2, MTCO2P17, SMARCA1, RPSAP52, ABCC3, LRP1, PROM1, FNDC3B, CADM1,
SNX5, TCIM, ATP4A, ACNATP, RBKS, PKD2L1, NALF2, TFPI, TNFRSF10B, FMNL2, MT1G, AK3P2, HMGB3P32, FAR2P1, ZMYND8, FUNDC2P2, NFAT5, CTSA, PDXDC1, PRKAG3, HMGN2P47, SHBG, CCDC70, LOXL4, LGALS7B,
P2RY8, MCHR1, SMIM1, TMEM82, TRIM40, CETP, ONECUT1, SNX29P1, ATAT1, CPE, CHCHD2P1, SMPX, MYT1, DTX3, DGAT2, DDB2, ARMC8P1, CCL15-CCL14, DBI, SEMA6A, COL26A1, NR5A1, ERLN, TMPRSS9, FKBP10,
GALM, CCR6, VTA1P1, FBP2, TSPAN8, IL37, MZT1P2, MUC15, NBEAP3, FTCD, ACOX1, CCL15, CMIP, DTNA, CIDEB, VAV3, GLOD5, NOS1AP, NPIPB11, DRC7, AKR1B10, MAPK13, ACSS3, ATP11A, ANKZF1,
MAP4K4, FOXN3, CHRNB1, TM9SF4, FER1L4, SULT2A1, TMEM230, RNF144A, CIDEC, SERPINC1, DHRS12, PPP1R3G, G6PC1, FAM180B, SLC13A3, SLC25A5P8, LBP, PCP2, CNOT11, GSTA4, GCKR, OR2I1, KPNA7, GSAP, TCEA1P3,
NCAPGP1, SERPING1, PI4KAP1, SYNE3, OXER1, PCDHB4, P4HA1, RNASE8, ERV3-1, FST, CYP2W1, VWF, PPFIBP2, ITIH1, SDR42E2, MPC1, GLRX, FN1, MATN3, SERPINA11, RRBP1, LIPA, RHO, KANK1, CEP250,
APOC3, INPP5D, PSME1, SNX18P2, SLC47A1, C4BPB, IL27, SLC6A13, NUP210P3, KRT35, IGF2, CYP4F2, FBXL21P, SALL1, PXDC1, AQP4, NR0B2, RBBP9, DUX4L35, EDA2R, KRT31, RPS6KA3, TEX29, PLIN2, HPN,
ATXN1, FBXO2, YPEL2, EAPP, NUDT19P5, CLCN5, BIRC7, DDX3Y, KRTAP5-1, SHANK3, FRG1CP, FLVCR2, SPTLC3, ARHGAP26, VWA3A, TMEM181, SULT1E1, FAM156A, MCFD2, CNTNAP1, RNF208, SUSD1, UBA52P8, NPSR1, ADIG,
CYP4F12, BCL2L1, XPNPEP2, PDLIM1P4, ACSM2B, MBNL3, CCDC154, TINAG, FREM1, SLC8A3, EPS8L2, ACSM5P1, TNFSF10, VNN2, APOA1, MTND5P23, DUOXA2, GAPDHP16, TREH, MTSS1, RNF128, CHDH, SSUH2, RBMX2P1, CHGB,
DIRC3, GCNT3, CRIPTO, LY6D, SPINK1, IMPDH1P6, FGL1, RAB11FIP3, DNAJB13, SCGN, H4C10P, LCN10, HHEX, DUSP9, DMTN, CYP4F62P, DDRGK1, GOLGA6L5P, PTGDR2, CRIP3, HDAC11, CST8, EPDR1, NAALADL1, PLPPR1,
TFF1, HNF1A, GPC3, ANXA4, NOTUM, C8G, ATP2A1, GLUD1, GGCX, C1QTNF3, C4B, EXOC3L4, VWA7, LRG1, MYBPHL, UPK1A, PUS10, MTCO1P30, DAGLA, SEC11C, TGIF2, CTHRC1, MAP4K3, PSMD7P1, ALOX12B,
ALDH1L1, NRTN, MVD, SERPINE1, SOWAHC, ERBB2, GJB1, ACSM4, ITGB2, KRTAP5-8, TMPRSS6, TMEM169, RORC, SNX18P10, RHEBP1, RPS20P33, PCYT1B, TBC1D8, KCNG3, TBC1D3P5, CD14, HEPN1, GNAZ, ACSL3, UGT2B26P,
FARP1, IST1, RRAD, CTXND1, DCDC2, LBX2, SMOC1, AIFM3, CYP27A1, NIPSNAP1, PRELID3BP5, AFM, DRAM1, GPR143YP, NKD1, APMAP, PCNPP4, APOBEC2, SLC26A6, TAAR6, DLK1, PFKFB4, CPPED1, SMIM24, NDUFAF4P3,
ROCK2, LMTK1, EPO, UPK3A, OR7E7P, TMEM71, DUX4, CCL16, ITIH4, GRTP1, AKR1C1, ACMSD, CHKA, ACY3, CMTM3, BTBD19, ZNF781, APOA5, L3MBTL1, LEFTY2, CYP17A1, ACSL4, C7, OBSL1, SLC17A4,
ELL2, CYP2J2, ICAM1, MOGAT1, ACTG1P24, KIAA1217, CELA3A, NEK3, IGSF1, RIN3, OR4F3, MYRIP, IQGAP2, A1CF, DPEP2, PDGFRB, SLC28A1, ITGA10, RNASE7, BPIFB2, MYO7A, PLEKHB1, TTC24, PLA2G12B, WIPI1,
MX2, TSPAN9, STARD9, NUBPL, GBP2, SEPTIN2, AHSG, C4BPA, GDF15, AKR1C3, TRIM15, MTUS1, SAA2-SAA4, CPSF4L, ZNF117, ITIH5, CCT8P1, JAML, CHADL, PLD1, LINC00328-2P, HOXA4, EBAG9P1, ITGA1, NDUFA3P1,
TBX4, PRTG, PARP3, CYP7A1, CGNL1, GNG4, CDRT4, TNFSF12, GARIN5B, KLB, SEC23A, ZNF883, NR2F1, GXYLT1P5, KRTAP10-4, VSIG2, SLC39A4, IGSF23, H1-0, HSFY3P, CDR2, PRORP, KLKB1, NFIL3, CD27,
CYCSP6, PAEP, MASP2, LAIR2, SLC16A11, CLCN6, MTND5P9, KLF2P1, TMEM52, SNRPN, ACR, GSN, PLEKHA1, RASL10B, IGLVIVOR22-1, DHX58, CEMIP2, SPP1, SBK2, LRRC37BP1, SPDYE20P, TTYH1, BEST4, ENPP1, IL1RN,
HMGCS2, SLC26A1, CD302, PLCG1, CYP21A2, CHST15, MT-ATP8, IL17RB, MT-TP, KLHL14, FTLP12, ROBO4, CHST13, LRRC3, MICD, ETFB, ERO1A, SPATA25, SORBS2, CEACAM16, CROCCP4, SLC12A4, MTCO1P39, IGHV7-81, TSSK3,
NGEF, F13B, PDE3B, PLCB1, RPS21P4, LGR5, NEK10, APOC1, EIF4EBP2P1, CLIP2, ACSM1, OGDHL, MTSS2, RASGRF2, DLX6, PPM1H, MT1A, ENPP7P14, RPS23P3, FOXA2, CEACAM20, RSL24D1P5, SDC1, ENC1, APOL3,
TMEM59L, CTAGE9, RNFT1P2, ANPEP, MUC13, GATM, MAOB, SIT1, RNASET2, INHBE, ID2, ATP6V1B1, TXLNGY, STX16-NPEPL1, LARGE2, OR7E14P, CAPN3, ONECUT2, PPARG, ATRN, PLP1, ALDOB, GLG1, SEPHS2, SLC26A9,
ALDH1A1, LCN12, SLC68A2P, ARHGAP40, TMEM198, PCDHB16, PLEKHG6, SORCS2, CES2, ITGA2, SLC2A2, PANK1, MBOAT4, ALDH1B1, TKFC, FMO5, IRF2BP2, WNK4, RALGAPA2, PRELID3BP4, GNMT, MGAT4A, MOGAT2, DPEP1, CREB3L2,
MIXL1, AGXT, MADCAM1, PRPSAP1, DLC1, NR1H3, SLC44A5, RPS3AP46, RPSAP69, MYO5B, PGPEP1, AMD1P1, PLEKHA7, PON2, TRIM31, METTL22, CADM4, BRAFP1, ACSM5, FOXP4, CA5A, COL9A3, CDH16, GUSBP5, HCAR3,
LRP4, TEKT1, SPRED2, GNG3, TMCC1, SMCO3, PTPRH, IGHVII-78-1, DENND1C, CDIP1, TAS2R5, GOLT1A, SHLD2P1, MFNG, NEURL3, IGF2BP1, WWP1, MAOA, RASD1, FBXO31, OR7E35P, SEMA6B, IQSEC1, TVP23C-CDRT4, PDE6C,
C4A, PCYOX1, ZSWIM5, KRTAP5-9, DRD5, NT5CP2, MPV17L, HLA-W, ACSS1, ACOT2, MOGAT3, KRTAP4-4, RHBG, KRT41P, HSD11B2, ANXA9, CHRD, HKDC1, SOWAHA, PAQR9, NHERF4, ARSI, HCG4P5, DUOX2, B3GNT3,
FBXO17, APOC2, A2M, ADAMTSL2, RHEBP2, RNF2P1, PIWIL2, SLC1A2, RDH12, CICP11, HLA-K, CDC14B, NPM1P17, SLCO2B1, CAPN12, CCL20, PCDHB2, NPPA, ZNF704, ECHDC2, XIRP2, BAIAP2L2, CRELD1, GTF2IP9, TIA1,
PDE9A, SLC16A13, RPL23AP34, ANGPTL2, HPD, MTND4LP13, ETNPPL, NES, ORMDL3, TBX3, CEL, GDPD4, FRY, FXYD1, DSCAML1, DHRS2, OR9A3P, TRPV2, NPIPP1, ASPDH, S100A1, KDM7A, AQP7P3, TGFBR2, TRPV4,
TMIGD2, PFKFB1, RNF43, LRRC77P, ASB9P1, CCDC68, HNMT, CIMIP2B, HS6ST1, CCNP, CCDC197, ACTN3, RHBDL2, HSD3B7, ZNF189, FAM43B, MIOX, TRHR, FBN3, USP27X, INSR, BHLHA15, PHYH, NR6A1, TTR,
MALRD1, SESTD1, SLC26A3, PDIA6, AIF1, HAAO, SLC4A10, HNF4A, CLYBL, SYNJ2, ZNF516, PHKA2, PGC, JPH4, TMEM98, CCN2, SLC10A5, NFATC2, PKDCC, INS-IGF2, RPL39P40, TUBB8B, ABCG5, NCOA6, SLC7A10,
ACTA1, SMOX, ACAD11, PCSK6, CX3CL1, DHCR24, LIN28B, MMP3, IL1RAP, TESC, DNAJC19P5, RPL12P25, CPNE1, TUBB8P7, QRSL1P1, KANK4, ETV4, CHRNE, SCN1B, PLCXD1, NPIPB15, CDC50CP, CYP2D7, RPSAP63, PIGZ,
NRN1L, WFS1, DACT2, IGKV1OR-2, OXA1L, HMGB3P20, YBX2P1, HCAR2, SLC22A31, RBP2, RORA, ZNF572, CPQ, FXYD6-FXYD2, UGT2B25P, CLEC10A, SH3PXD2A, TMEM221, CRYAA, GLDC
